Transcription factor: NR1H4 (nuclear receptor subfamily 1 group H member 4)
Species: Homo sapiens
Database: ChEA3, ARCHS4 co-expression library
Content: the 300 genes whose expression follows the factor's most closely across public RNA-seq samples

Co-expressed genes (300):
AMBP, ASGR2, HGD, TM4SF5, F2, APOC4-APOC2, PAH, TF, RBP4, PLA2G12B, APOA2, SLC51B, SELENOP, ORM2, CLRN3, AGT, FGL1, CYP4F12, SMLR1, CPB2, YIF1A, MTTP, ALB, TMEM37, MRPL11,
EBP, PPP1CA, AHSG, APOM, FGG, PRELID1, ANGPTL3, VTN, ITIH2, SERPIND1, A1CF, AGMAT, NR0B2, SCFD1, ADH6, ASGR1, GBA3, LIPC, TMEM82, CREB3L3, FABP1, PROC, C8A, HNMT, SLC43A1,
APOH, FUCA2, PON1, SLC2A2, PRAP1, SERPINA1, SEC13, BHMT2, HPX, GLYCTK, MPC2, ALDOB, ARG1, GLTPD2, SLC38A3, CPN1, ACY1, NR1I2, CCL15-CCL14, KHK, FGB, MOGAT2, RBP5, ETFA, HNF4A,
CYP4F2, CYP2C18, GPC3, KNG1, UQCRC1, MBL2, HSD17B10, COX5A, GCHFR, ECHS1, CFI, ABCG8, MEP1A, ASL, SLC39A5, APOC1, C8B, GJB1, PSPH, SLC28A1, REEP6, SERPINC1, ECH1, APCS, ANG,
PROZ, SLC35D2, ORM1, PSMA7, EIF6, ACAT2, DNAJB11, OTC, PLG, FGA, PCK2, MAT1A, CDHR2, ETFB, C5, G6PC1, TOMM5, F13B, AFM, ENPEP, CYP2C9, F9, SERPINF2, ACAA1, SERPINA4,
ITIH1, VIL1, VENTXP5, TM6SF2, C9, SULT2A1, SLC17A2, MYO1A, RCE1, EPS8L3, ISX, RGN, PCK1, CDHR5, FGFR4, CDK2AP2, SLCO1B1, PSMB1, WDR72, CFHR2, TMX2, CYP2C8, TRIB3, XPNPEP2, COCH,
FTL, ITIH4, BAAT, TDO2, AGPAT2, APOB, GAMT, C2, ABCC6P1, AKR1C4, SNRPB, SLC10A2, SLC25A1, SI, HAO1, HNF4G, ITIH3, C6, GYS2, HP, GCAT, MST1, THPO, AGMO, ADH1C,
SLC22A9, FETUB, MGST2, CYP2J2, ACE2, LMAN2, F11, PON3, HSD17B6, SLC6A19, GRHPR, ABCC6, HPN, MEP1B, AMN, SLC5A1, SLC22A7, CYP2E1, DPYS, CES2, SOAT2, ADH1A, HRG, PROS1, CFHR1,
HAL, PBLD, SAA4, GOLT1A, CFHR3, QPRT, AGXT2, CLCA1, TMIGD1, CYP3A4, SULT1A2, AOX1, MTARC2, CYP39A1, HSD17B11, ADH4, AGXT, PEPD, CPO, FGF19, ATP5MC1, LBP, F7, PRDX1, C3P1,
SERPINA11, PCYT2, AADAC, C4BPA, FABP2, TFG, BRMS1, SERPINA5, DEFA6, RNF128, TST, TSPAN8, ACSM2B, PHYH, KRT17P8, NAT2, SLC23A1, HAAO, ADGRG7, PSPHP1, SLC7A9, FTCD, PPP1R2P10, DTYMK, XYLB,
RANBP1, ADI1, BTNL3, JAGN1, TMEM177, INHBC, GSTA1, ID1, F12, MTND4P20, SLC5A9, RHOD, FABP6, KDELR2, ANPEP, FMO3, DDC, DBI, PSMD14, PSMB2, GBP7, KLB, CYP8B1, MYDGF, TRIM15,
TM4SF20, EHHADH, CKS1B, ENTPD5, GUCA2A, ITPA, HIGD1A, PSMB5, CYP2B6, PAQR9, APOBEC1, A1BG, CCL15, FOXA3, SEPHS2, PQBP1, SEMA4G, DNAJC22, CPN2, PSMB6, EIF4EBP1, FMO5, MPST, RBP2, RPL15
